MP_INCREASED_EAR_PIGMENTATION
Mus musculus, MSigDB 2026.2.Mm, Mammalian Phenotype Ontology

visually detectable excess of pigment present in the outer ear

Exact source: MP:0011278

Members (10):
- Acd (adrenocortical dysplasia)
- Cbl (Cbl proto-oncogene)
- Gna11 (guanine nucleotide binding protein, alpha 11)
- Gnaq (guanine nucleotide binding protein, alpha q polypeptide)
- Kitl (kit ligand)
- Krt2 (keratin 2)
- Nf1 (neurofibromin 1)
- Rpl27a (ribosomal protein L27A)
- Rps19 (ribosomal protein S19)
- Rps20 (ribosomal protein S20)
